RPL31 (Homo sapiens): relations recorded in curated interaction databases (part 2 of 2)

RPL31 interacts with RPL7L1 (BioGRID) [PMID 33961781]; RPL8 (IntAct/BioGRID) [PMID 22939629, 25901680, 26344197, 29143818]; RPL9 (IntAct/BioGRID) [PMID 22939629, 25901680, 26344197, 29143818, 35831314]; RPL9P7 (IntAct/BioGRID) [PMID 22939629, 25901680, 26344197, 29143818, 35831314]; RPL9P8 (IntAct/BioGRID) [PMID 22939629, 25901680, 26344197, 29143818, 35831314]; RPLP0 (BioGRID) [PMID 22939629, 26344197, 35831314]; RPLP0P6 (BioGRID) [PMID 22939629]; RPLP1 (BioGRID) [PMID 26344197]; RPLP2 (BioGRID) [PMID 26344197, 35831314]; RPP38 (BioGRID) [PMID 34079125]; RPS10 (IntAct/BioGRID) [PMID 22939629, 25901680, 26344197, 29143818, 33961781]; RPS11 (IntAct/BioGRID) [PMID 22939629, 25901680, 26344197, 29143818]; RPS12 (IntAct/BioGRID) [PMID 22939629, 26344197, 29143818, 33961781]; RPS13 (IntAct/BioGRID) [PMID 22939629, 25901680, 26344197, 29143818, 33961781]; RPS14 (IntAct/BioGRID) [PMID 22939629, 25901680, 26344197, 29143818]; RPS15 (IntAct/BioGRID) [PMID 25901680, 26344197, 29143818, 33961781]; RPS15A (IntAct/BioGRID) [PMID 22939629, 25901680, 26344197, 29143818]; RPS16 (IntAct/BioGRID) [PMID 22939629, 25901680, 26344197, 29143818, 33961781, 35271311]; RPS17 (IntAct/BioGRID) [PMID 22939629, 25901680, 29143818, 33961781]; RPS18 (IntAct/BioGRID) [PMID 25901680, 26344197, 29143818, 33961781]; RPS19 (IntAct/BioGRID) [PMID 22939629, 25901680, 26344197, 29143818, 33961781]; RPS2 (IntAct/BioGRID) [PMID 22939629, 25901680, 26344197, 29143818, 33961781]; RPS20 (IntAct/BioGRID) [PMID 25901680, 26344197, 29143818]; RPS21 (IntAct/BioGRID) [PMID 22939629, 25901680, 29143818]; RPS23 (IntAct/BioGRID) [PMID 22939629, 25901680, 26344197, 29143818].
RPL31 interacts with RPS24 (IntAct/BioGRID) [PMID 22939629, 25901680, 29143818, 33961781]; RPS25 (IntAct/BioGRID) [PMID 25901680, 26344197, 29143818]; RPS26 (IntAct/BioGRID) [PMID 22939629, 25901680, 26344197, 29143818]; RPS27 (IntAct/BioGRID) [PMID 25901680, 26344197, 29143818]; RPS27A (IntAct/BioGRID) [PMID 22939629, 25901680, 29143818]; RPS27L (BioGRID) [PMID 22939629]; RPS28 (IntAct/BioGRID) [PMID 25901680, 29143818, 33961781]; RPS29 (IntAct) [PMID 25901680, 29143818]; RPS3 (IntAct/BioGRID) [PMID 22939629, 25901680, 26344197, 29143818, 33961781]; RPS3A (IntAct/BioGRID) [PMID 22939629, 25901680, 26344197, 29143818, 33961781]; RPS4X (IntAct/BioGRID) [PMID 22939629, 25901680, 26344197, 29143818]; RPS5 (IntAct/BioGRID) [PMID 22939629, 25901680, 26344197, 29143818, 33961781]; RPS6 (IntAct/BioGRID) [PMID 22939629, 25901680, 26344197, 29143818, 29568061, 33961781]; RPS7 (IntAct/BioGRID) [PMID 22939629, 25901680, 26344197, 29143818]; RPS8 (IntAct/BioGRID) [PMID 22939629, 25901680, 26344197, 29143818, 33961781]; RPS9 (IntAct/BioGRID) [PMID 25901680, 26344197, 29143818, 33961781]; RPSA (IntAct/BioGRID) [PMID 22939629, 25901680, 26344197, 29143818, 33961781]; RPSA2 (BioGRID) [PMID 33961781]; RPTOR (BioGRID) [PMID 25940091]; RRBP1 (BioGRID) [PMID 34079125]; RRP1 (BioGRID) [PMID 34079125]; RRP12 (BioGRID) [PMID 33961781, 34079125]; RRP15 (BioGRID) [PMID 34079125]; RRP1B (BioGRID) [PMID 34079125]; RRP7A (BioGRID) [PMID 34079125].
RPL31 interacts with RRP8 (BioGRID) [PMID 34079125]; RRS1 (IntAct/BioGRID) [PMID 28514442, 33961781, 34079125]; RSBN1 (BioGRID) [PMID 33961781, 34079125]; RSBN1L (BioGRID) [PMID 34079125]; RSL1D1 (BioGRID) [PMID 34079125]; RSL24D1 (BioGRID) [PMID 33961781]; RTF1 (BioGRID) [PMID 34079125]; RUFY1 (BioGRID) [PMID 36282215]; SAR1B (BioGRID) [PMID 35844135]; SCAF1 (BioGRID) [PMID 34079125]; SDAD1 (BioGRID) [PMID 34079125]; SEC61B (BioGRID) [PMID 35271311]; SENP3 (BioGRID) [PMID 34079125]; SET (BioGRID) [PMID 34079125]; SF3B1 (BioGRID) [PMID 33961781]; SH2B3 (IntAct) [PMID 31585087]; SLC25A5 (BioGRID) [PMID 22939629]; SLFN11 (BioGRID) [PMID 33536335]; SLU7 (BioGRID) [PMID 34079125]; SLX9 (BioGRID) [PMID 34079125]; SMG7 (BioGRID) [PMID 29395067]; SMURF1 (BioGRID) [PMID 23184937]; SNAI1 (BioGRID) [PMID 29331416]; SNIP1 (BioGRID) [PMID 30404004]; SNRNP70 (BioGRID) [PMID 29802200, 35831314].
RPL31 interacts with SNU13 (BioGRID) [PMID 22939629]; SNW1 (IntAct) [PMID 20467437]; SPATS2L (BioGRID) [PMID 33961781]; SPDL1 (BioGRID) [PMID 30258100]; SPTY2D1 (BioGRID) [PMID 34079125]; SRC (IntAct) [PMID 31585087]; SREK1 (BioGRID) [PMID 33961781]; SRFBP1 (BioGRID) [PMID 34079125]; SRP19 (BioGRID) [PMID 35271311]; SRP54 (BioGRID) [PMID 34079125]; SRP68 (BioGRID) [PMID 26344197, 35271311]; SRP72 (BioGRID) [PMID 35271311]; SRP9 (BioGRID) [PMID 35271311]; SRPK1 (BioGRID) [PMID 34079125]; SRPK2 (BioGRID) [PMID 33961781, 34079125]; SRPRA (BioGRID) [PMID 34079125]; SRSF5 (BioGRID) [PMID 33961781]; SRSF6 (BioGRID) [PMID 33961781]; SSB (BioGRID) [PMID 26344197, 33961781, 35271311]; STAU1 (BioGRID) [PMID 30948266, 33961781]; STAU2 (BioGRID) [PMID 33961781]; STEEP1 (BioGRID) [PMID 34079125]; STIP1 (BioGRID) [PMID 33239621]; STRBP (BioGRID) [PMID 34079125]; STT3B (BioGRID) [PMID 34079125].
RPL31 interacts with STUB1 (BioGRID) [PMID 29091030]; SUPT16H (BioGRID) [PMID 34079125]; SUPT5H (BioGRID) [PMID 34079125]; SUPT6H (BioGRID) [PMID 34079125]; SURF6 (BioGRID) [PMID 33961781, 34079125]; TAF1 (BIND/BioGRID) [PMID 12808131, 34079125]; TAF3 (BioGRID) [PMID 34079125]; TARDBP (BioGRID) [PMID 20020773]; TBL3 (BioGRID) [PMID 34079125]; TCEAL9 (IntAct/BioGRID) [PMID 17353931]; TCF3 (BioGRID) [PMID 22354994]; TCOF1 (BioGRID) [PMID 34079125]; TENT4B (BioGRID) [PMID 34079125]; TEX10 (BioGRID) [PMID 34079125]; TFCP2 (BioGRID) [PMID 31501420]; TNIP2 (BioGRID) [PMID 27609421]; TNS3 (IntAct) [PMID 31585087]; TOE1 (BioGRID) [PMID 33961781]; TOP1 (BioGRID) [PMID 34079125]; TOP2A (BioGRID) [PMID 34079125, 35271311]; TOP2B (BioGRID) [PMID 34079125]; TP53 (BioGRID) [PMID 23443559, 31152661]; TPT1 (BioGRID) [PMID 35271311]; TRIM14 (BioGRID) [PMID 29053956]; TRIM25 (BioGRID) [PMID 29117863].
RPL31 interacts with TRIM31 (BioGRID) [PMID 34650049]; TRIM37 (BioGRID) [PMID 33194618]; TRIM67 (BioGRID) [PMID 36215168]; TRIM71 (BioGRID) [PMID 33961781]; TRMT1L (BioGRID) [PMID 34079125]; TRUB2 (BioGRID) [PMID 33961781]; TSPYL5 (IntAct/BioGRID) [PMID 24981860]; TSR1 (BioGRID) [PMID 34079125]; TTF1 (BioGRID) [PMID 33961781]; TUBG1 (BioGRID) [PMID 23443559]; TUBGCP3 (BioGRID) [PMID 23443559]; TUFM (BioGRID) [PMID 22939629]; TUT7 (BioGRID) [PMID 33961781]; TXK (IntAct) [PMID 31585087]; TXLNG (BioGRID) [PMID 34079125]; TXNL1 (BioGRID) [PMID 34079125]; U2SURP (BioGRID) [PMID 33961781]; UBA52 (IntAct) [PMID 25901680, 29143818]; UBE2O (BioGRID) [PMID 36273042]; UBL4A (BioGRID) [PMID 23246001]; UBQLN1 (IntAct/BioGRID) [PMID 32814053, 33277362]; UBTF (BioGRID) [PMID 34079125]; UFL1 (BioGRID) [PMID 32807901]; UPF1 (BioGRID) [PMID 33961781]; UPF3B (BioGRID) [PMID 34079125].
RPL31 interacts with URB1 (BioGRID) [PMID 34079125]; URB2 (BioGRID) [PMID 34079125]; USP15 (BioGRID) [PMID 33378683]; USP36 (BioGRID) [PMID 34079125]; UTP14A (BioGRID) [PMID 34079125]; UTP18 (BioGRID) [PMID 34079125]; UTP20 (BioGRID) [PMID 34079125]; UTP23 (BioGRID) [PMID 33961781]; UTP3 (BioGRID) [PMID 33961781, 34079125]; UVSSA (BioGRID) [PMID 34079125]; VAV1 (IntAct) [PMID 31585087]; VCAM1 (IntAct) [PMID 22623428]; VIRMA (BioGRID) [PMID 29507755]; VPS4B (BioGRID) [PMID 27684187]; VRK1 (BioGRID) [PMID 28927264]; VRK2 (BioGRID) [PMID 34079125]; WBP11 (BioGRID) [PMID 34079125]; WDR3 (BioGRID) [PMID 34079125]; WDR36 (BioGRID) [PMID 34079125]; WDR43 (BioGRID) [PMID 34079125]; WRN (BioGRID) [PMID 34079125]; WWP2 (BioGRID) [PMID 31048545]; XPO5 (BioGRID) [PMID 34079125]; XRCC6 (BioGRID) [PMID 34079125]; XRN2 (BioGRID) [PMID 34079125].
RPL31 interacts with YAP1 (BioGRID) [PMID 31501420]; YBX1 (BioGRID) [PMID 33961781]; YBX2 (BioGRID) [PMID 33961781]; YBX3 (BioGRID) [PMID 33961781]; YTHDC1 (BioGRID) [PMID 34079125]; YTHDC2 (BioGRID) [PMID 33961781]; YTHDF1 (BioGRID) [PMID 33961781]; YWHAZ (IntAct/BioGRID) [PMID 17353931]; ZBTB11 (BioGRID) [PMID 33961781]; ZBTB24 (BioGRID) [PMID 33961781]; ZC3H13 (BioGRID) [PMID 34079125]; ZC3H18 (IntAct/BioGRID) [PMID 29298432, 34079125]; ZC3H8 (BioGRID) [PMID 33961781]; ZC3HAV1 (BioGRID) [PMID 33961781]; ZCCHC3 (BioGRID) [PMID 33961781]; ZCRB1 (BioGRID) [PMID 33961781]; ZFP91 (BioGRID) [PMID 33961781]; ZFR (BioGRID) [PMID 33961781]; ZFX (BioGRID) [PMID 33961781]; ZMAT2 (BioGRID) [PMID 34079125]; ZNF106 (BioGRID) [PMID 34079125]; ZNF136 (BioGRID) [PMID 34079125]; ZNF16 (BioGRID) [PMID 33961781]; ZNF184 (BioGRID) [PMID 33961781]; ZNF24 (BioGRID) [PMID 34079125].
RPL31 interacts with ZNF346 (BioGRID) [PMID 33961781, 34079125]; ZNF512 (BioGRID) [PMID 33961781, 34079125]; ZNF512B (BioGRID) [PMID 34079125]; ZNF574 (BioGRID) [PMID 33961781]; ZNF668 (BioGRID) [PMID 33961781]; ZNF689 (BioGRID) [PMID 33961781]; ZNF770 (BioGRID) [PMID 33961781]; ZRANB1 (BioGRID) [PMID 35944360]; ZRANB2 (BioGRID) [PMID 34079125]; ZSCAN21 (BioGRID) [PMID 34079125]; ZSCAN25 (BioGRID) [PMID 33961781].
RPL31 is in a complex with ACTA2 (CORUM) [PMID 12777385]; ACTG2 (CORUM) [PMID 12777385]; BRIX1 (CORUM) [PMID 12777385]; DDX21 (CORUM) [PMID 12777385]; DHX9 (CORUM) [PMID 12777385]; EBNA1BP2 (CORUM) [PMID 12777385]; EEF1A1 (CORUM) [PMID 12777385]; EEF2 (CORUM) [PMID 12777385]; FAU (CORUM) [PMID 14681386]; FBL (CORUM) [PMID 12777385]; GNL3 (CORUM) [PMID 12777385]; H1-10 (CORUM) [PMID 12777385]; H1-3 (CORUM) [PMID 12777385]; H2BC14 (CORUM) [PMID 12777385]; HNRNPA1 (CORUM) [PMID 12777385]; HNRNPM (CORUM) [PMID 12777385]; HNRNPU (CORUM) [PMID 12777385]; IGF2BP1 (CORUM) [PMID 12777385]; ILF2 (CORUM) [PMID 12777385]; ILF3 (CORUM) [PMID 12777385]; LUC7L2 (CORUM) [PMID 12777385]; LYAR (CORUM) [PMID 12777385]; MYBBP1A (CORUM) [PMID 12777385]; NAP1L1 (CORUM) [PMID 12777385]; NCL (CORUM) [PMID 12777385].
RPL31 is in a complex with NOLC1 (CORUM) [PMID 12777385]; NOP56 (CORUM) [PMID 12777385]; NOP58 (CORUM) [PMID 12777385]; NPM1 (CORUM) [PMID 12777385]; PWP1 (CORUM) [PMID 12777385]; RBM28 (CORUM) [PMID 12777385]; RNA28S5 (IntAct) [PMID 14681455, 25901680, 26684695, 30075139, 34081545, 36517592]; RNA5-8S5 (IntAct) [PMID 14681455, 25901680, 26684695, 30075139, 34081545, 36517592]; RNA5S17 (IntAct) [PMID 14681455, 25901680, 26684695, 30075139, 34081545, 36517592]; RPL10 (IntAct/CORUM) [PMID 12777385, 14681386, 14681455, 25901680, 26684695, 30075139 and 2 more]; RPL10A (IntAct/CORUM) [PMID 12777385, 14681386, 14681455, 25901680, 26684695, 30075139 and 2 more]; RPL10L (IntAct) [PMID 14681455, 25901680, 30075139]; RPL11 (IntAct/CORUM) [PMID 12777385, 14681386, 14681455, 25901680, 26684695, 30075139 and 2 more]; RPL12 (IntAct/CORUM) [PMID 12777385, 14681386, 14681455, 25901680, 26684695, 30075139 and 2 more]; RPL13 (IntAct/CORUM) [PMID 12777385, 14681386, 14681455, 25901680, 26684695, 30075139 and 2 more]; RPL13A (IntAct/CORUM) [PMID 12777385, 14681386, 14681455, 25901680, 26684695, 30075139 and 2 more]; RPL14 (IntAct/CORUM) [PMID 12777385, 14681386, 14681455, 25901680, 26684695, 30075139 and 2 more]; RPL15 (IntAct/CORUM) [PMID 12777385, 14681386, 14681455, 25901680, 26684695, 30075139 and 2 more]; RPL17 (IntAct/CORUM) [PMID 12777385, 14681386, 14681455, 25901680, 26684695, 30075139 and 2 more]; RPL18 (IntAct/CORUM) [PMID 12777385, 14681386, 14681455, 25901680, 26684695, 30075139 and 2 more]; RPL18A (IntAct/CORUM) [PMID 12777385, 14681386, 14681455, 25901680, 26684695, 30075139 and 2 more]; RPL19 (IntAct/CORUM) [PMID 12777385, 14681386, 14681455, 25901680, 26684695, 30075139 and 2 more]; RPL21 (IntAct/CORUM) [PMID 12777385, 14681386, 14681455, 25901680, 26684695, 30075139 and 2 more]; RPL22 (CORUM) [PMID 12777385, 14681386]; RPL23 (IntAct/CORUM) [PMID 12777385, 14681386, 14681455, 25901680, 26684695, 30075139 and 2 more].
RPL31 is in a complex with RPL23A (IntAct/CORUM) [PMID 12777385, 14681386, 14681455, 25901680, 26684695, 30075139 and 2 more]; RPL24 (IntAct/CORUM) [PMID 12777385, 14681386, 14681455, 25901680, 26684695, 30075139 and 2 more]; RPL26 (CORUM) [PMID 12777385, 14681386]; RPL27 (IntAct/CORUM) [PMID 12777385, 14681386, 14681455, 25901680, 26684695, 30075139 and 2 more]; RPL27A (IntAct/CORUM) [PMID 12777385, 14681386, 14681455, 25901680, 26684695, 30075139 and 2 more]; RPL28 (IntAct/CORUM) [PMID 12777385, 14681386, 14681455, 25901680, 26684695, 30075139 and 2 more]; RPL29 (IntAct/CORUM) [PMID 12777385, 14681386, 14681455, 25901680, 26684695, 30075139 and 2 more]; RPL3 (IntAct/CORUM) [PMID 12777385, 14681386, 14681455, 25901680, 30075139]; RPL30 (IntAct/CORUM) [PMID 12777385, 14681386, 14681455, 25901680, 26684695, 30075139 and 2 more]; RPL32 (IntAct/CORUM) [PMID 12777385, 14681386, 14681455, 25901680, 26684695, 30075139 and 2 more]; RPL34 (IntAct/CORUM) [PMID 14681386, 14681455, 25901680, 26684695, 30075139, 34081545 and 1 more]; RPL35 (IntAct/CORUM) [PMID 12777385, 14681386, 14681455, 25901680, 26684695, 30075139 and 2 more]; RPL35A (IntAct/CORUM) [PMID 12777385, 14681386, 14681455, 25901680, 26684695, 30075139 and 2 more]; RPL36 (IntAct/CORUM) [PMID 12777385, 14681386, 14681455, 25901680, 26684695, 30075139 and 2 more]; RPL36A (IntAct/CORUM) [PMID 12777385, 14681386, 14681455, 25901680, 26684695, 30075139 and 2 more]; RPL37 (IntAct/CORUM) [PMID 14681386, 14681455, 25901680, 26684695, 30075139, 34081545 and 1 more]; RPL37A (IntAct/CORUM) [PMID 12777385, 14681386, 14681455, 25901680, 26684695, 30075139 and 2 more]; RPL38 (IntAct/CORUM) [PMID 14681386, 14681455, 25901680, 26684695, 30075139, 34081545 and 1 more]; RPL39 (IntAct/CORUM) [PMID 12777385, 14681386, 14681455, 25901680, 26684695, 30075139 and 2 more]; RPL39L (IntAct) [PMID 14681455, 25901680, 30075139]; RPL3L (IntAct) [PMID 14681455, 25901680, 26684695, 30075139, 34081545, 36517592]; RPL4 (IntAct/CORUM) [PMID 12777385, 14681386, 14681455, 25901680, 26684695, 30075139 and 2 more]; RPL41 (IntAct/CORUM) [PMID 14681386, 14681455, 25901680, 26684695, 30075139, 34081545 and 1 more]; RPL5 (IntAct/CORUM) [PMID 12777385, 14681386, 14681455, 25901680, 26684695, 30075139 and 2 more]; RPL6 (IntAct/CORUM) [PMID 12777385, 14681386, 14681455, 25901680, 26684695, 30075139 and 2 more].
RPL31 is in a complex with RPL7 (IntAct/CORUM) [PMID 12777385, 14681386, 14681455, 25901680, 26684695, 30075139 and 2 more]; RPL7A (IntAct/CORUM) [PMID 12777385, 14681386, 14681455, 25901680, 26684695, 30075139 and 2 more]; RPL8 (IntAct/CORUM) [PMID 12777385, 14681386, 14681455, 25901680, 26684695, 30075139 and 2 more]; RPL9 (IntAct/CORUM) [PMID 12777385, 14681386, 14681455, 25901680, 26684695, 30075139 and 2 more]; RPL9P7 (IntAct/CORUM) [PMID 12777385, 14681386, 14681455, 25901680, 26684695, 30075139 and 2 more]; RPL9P8 (IntAct/CORUM) [PMID 12777385, 14681386, 14681455, 25901680, 26684695, 30075139 and 2 more]; RPLP0 (IntAct/CORUM) [PMID 12777385, 14681386, 14681455, 25901680, 26684695, 30075139 and 2 more]; RPLP1 (IntAct/CORUM) [PMID 12777385, 14681386, 14681455, 25901680, 26684695, 30075139 and 2 more]; RPLP2 (IntAct/CORUM) [PMID 12777385, 14681386, 14681455, 25901680, 26684695, 30075139 and 2 more]; RPS10 (CORUM) [PMID 14681386]; RPS11 (CORUM) [PMID 12777385, 14681386]; RPS12 (CORUM) [PMID 12777385, 14681386]; RPS13 (CORUM) [PMID 12777385, 14681386]; RPS14 (CORUM) [PMID 12777385, 14681386]; RPS15 (CORUM) [PMID 12777385, 14681386]; RPS15A (CORUM) [PMID 12777385, 14681386]; RPS16 (CORUM) [PMID 12777385, 14681386]; RPS17 (CORUM) [PMID 12777385, 14681386]; RPS18 (CORUM) [PMID 12777385, 14681386]; RPS19 (CORUM) [PMID 14681386]; RPS2 (CORUM) [PMID 12777385, 14681386]; RPS20 (CORUM) [PMID 14681386]; RPS21 (CORUM) [PMID 14681386]; RPS23 (CORUM) [PMID 12777385, 14681386]; RPS24 (CORUM) [PMID 12777385, 14681386].
RPL31 is in a complex with RPS25 (CORUM) [PMID 14681386]; RPS26 (CORUM) [PMID 14681386]; RPS27 (CORUM) [PMID 14681386]; RPS27A (CORUM) [PMID 14681386]; RPS28 (CORUM) [PMID 14681386]; RPS29 (CORUM) [PMID 12777385, 14681386]; RPS3 (CORUM) [PMID 14681386]; RPS3A (CORUM) [PMID 12777385, 14681386]; RPS4X (CORUM) [PMID 14681386]; RPS4Y1 (CORUM) [PMID 14681386]; RPS5 (CORUM) [PMID 14681386]; RPS6 (CORUM) [PMID 12777385, 14681386]; RPS7 (CORUM) [PMID 12777385, 14681386]; RPS8 (CORUM) [PMID 12777385, 14681386]; RPS9 (CORUM) [PMID 12777385, 14681386]; RPSA (CORUM) [PMID 14681386]; RSL1D1 (CORUM) [PMID 12777385]; SCYL2 (CORUM) [PMID 12777385]; SLC25A5 (CORUM) [PMID 12777385]; SNU13 (CORUM) [PMID 12777385]; SRP14 (CORUM) [PMID 12777385]; SRPK1 (CORUM) [PMID 12777385]; TCOF1 (CORUM) [PMID 12777385]; TOP1 (CORUM) [PMID 12777385]; TUBA1A (CORUM) [PMID 12777385].
RPL31 is in a complex with TUBB1 (CORUM) [PMID 12777385]; TUFM (CORUM) [PMID 12777385]; U2AF1 (CORUM) [PMID 12777385]; U2AF2 (CORUM) [PMID 12777385]; UBA52 (IntAct/CORUM) [PMID 14681386, 14681455, 25901680, 26684695, 30075139, 34081545 and 1 more]; YBX1 (CORUM) [PMID 12777385].